Organism: Homo sapiens
Source: Enrichr library Rummagene transcription factors
Set type: gene sets mined from supplementary tables of open-access papers
Resource: https://rummagene.com/

Genes (17):
MSH6 BARD1 PMS2 RAD51C BRCA2 NBN RNASEL MSH2 BRIP1 MSR1 RAD50 TP53 ERCC8 CNTNAP2 CHEK2 BRCA1 RAD51D

Gene set: PMC10010347-crc-22-0136-s01.xlsx-ST8 AA Germ Var Frequency-Gene TEAD1
Study: PMC10010347
